Compound: PD182383
Species: Homo sapiens
Database: Probes & Drugs

Targets (5):
- CYP2D6 (cytochrome P450 family 2 subfamily D member 6 (gene/pseudogene)): biochemical pActivity 7.0
- KCNH2 (potassium voltage-gated channel subfamily H member 2): cellular pActivity 5.16
- SLC6A2 (solute carrier family 6 member 2): biochemical pActivity 9.0
- SLC6A3 (solute carrier family 6 member 3): biochemical pActivity 8.0
- SLC6A4 (solute carrier family 6 member 4): biochemical pActivity 8.4
